Organism: Mus musculus
Source: Gene Ontology annotations
Aspect: biological process
Evidence codes: IBA biological aspect of ancestor; IDA direct assay; IEA electronic annotation; IGI genetic interaction; IMP mutant phenotype; ISO sequence orthology; ISS sequence or structural similarity

Genes annotated directly (15):
- Arfgef1 (ARF guanine nucleotide exchange factor 1): involved in, ISS; IEA; ISO
- Cdh5 (cadherin 5): involved in, IMP PMID:20332120; IEA; ISO
- Cyrib (CYFIP related Rac1 interactor B): involved in, ISS; IEA; ISO
- Gata3 (GATA binding protein 3): acts upstream of or within, IDA PMID:21613615
- Kank1 (KN motif and ankyrin repeat domains 1): involved in, IEA; ISO
- Kif20b (kinesin family member 20B): acts upstream of or within, IGI with Shtn1 PMID:23864681 | involved in, IMP PMID:23864681
- Krit1 (KRIT1, ankyrin repeat containing): involved in, IMP PMID:20332120; IBA; IEA; ISO
- Plekhg3 (pleckstrin homology and RhoGEF domain containing G3): involved in, ISS; IBA; IEA; ISO
- Rack1 (receptor for activated C kinase 1): involved in, ISS
- Rap1b (RAS related protein 1b): involved in, ISS; IEA
- Rictor (RPTOR independent companion of MTOR, complex 2): acts upstream of or within, IMP PMID:24740015
- Ripor2 (RHO family interacting cell polarization regulator 2): involved in, IMP PMID:25588844
- Rufy3 (RUN and FYVE domain containing 3): involved in, IDA PMID:24720729
- Shtn1 (shootin 1): acts upstream of or within, IGI with Kif20b PMID:23864681 | involved in, IMP PMID:23864681
- Wdpcp: acts upstream of or within, IMP PMID:24302887

Further genes annotated to more specific terms (7):
Abl1 Abl2 Ankfn1 Cfl1 Dock8 Flot2 Gsn

GO term: regulation of establishment of cell polarity
Any process that modulates the frequency, rate or extent of establishment of cell polarity.
Identifier: GO:2000114
Synonyms: regulation of cell polarization
Parent terms: is a regulation of establishment or maintenance of cell polarity
Regulates: regulates establishment of cell polarity
Child terms with annotated genes: regulation of establishment of bipolar cell polarity (1); regulation of establishment of T cell polarity (6); regulation of establishment of cell polarity regulating cell shape (1)
